Disease: Sandhoff disease, juvenile form
Species: Homo sapiens
Database: Orphanet rare diseases and associated genes
Identifier: ORPHA:309162
Parent terms: is a Sandhoff disease

Associated genes (1):
- HEXB (hexosaminidase subunit beta): disease-causing germline mutation(s) (loss of function), PMID:20798201
